Cell type: Endothelial cells, Bladder
Species: Homo sapiens
Database: singleCellBase
Papers: Single-cell RNA sequencing reveals the tumor microenvironment and facilitates strategic choices to circumvent treatment failure in a chemorefractory bladder cancer patient
Tissue: Bladder

Markers, PMID 32460812 (6):
- CD34 (CD34 molecule)
- CDH5 (cadherin 5)
- ENG (endoglin)
- PECAM1 (platelet and endothelial cell adhesion molecule 1)
- SELE (selectin E)
- VWF (von Willebrand factor)
